GO term: cytoplasmic exosome (RNase complex)
Species: Canis lupus familiaris
Database: Gene Ontology annotations
Description: A ribonuclease complex that has 3-prime to 5-prime processive hydrolytic exoribonuclease activity producing 5-prime-phosphomonoesters. Participates in a multitude of cellular RNA processing and degradation events preventing nuclear export and/or translation of aberrant RNAs. Restricted to processing linear and circular single-stranded RNAs (ssRNA) only. RNAs with complex secondary structures may have to be unwound or pre-processed by co-factors prior to entering the complex, esp if the 3-prime end is structured.
Identifier: GO:0000177
Synonyms: cytoplasmic exosome (ribonuclease complex); cytoplasmic exosome multienzyme ribonuclease complex; prokaryotic exosome multienzyme ribonuclease complex
Parent terms: is a exosome (RNase complex); part of cytoplasm
Aspect: cellular component
Evidence codes: IBA biological aspect of ancestor; IEA electronic annotation

Genes annotated directly (5):
- CARHSP1 (calcium regulated heat stable protein 1): colocalizes with, IEA
- EXOSC1 (exosome component 1): part of, IBA
- EXOSC5 (exosome component 5): part of, IEA
- EXOSC8 (exosome component 8): part of, IEA
- EXOSC3 (exosome component 3): part of, IEA

Genes annotated directly: part of, IBA; IEA (7):
- DIS3 (DIS3 homolog, exosome endoribonuclease and 3'-5' exoribonuclease)
- DIS3L (DIS3 like exosome 3'-5' exoribonuclease)
- EXOSC2 (exosome component 2)
- EXOSC4 (exosome component 4)
- EXOSC6 (exosome component 6)
- EXOSC7 (exosome component 7)
- EXOSC9 (exosome component 9)
